Organism: Saccharomyces cerevisiae S288C
Source: Alliance of Genome Resources disease annotations
Evidence codes: IEA electronic annotation; IMP mutant phenotype; ISS sequence or structural similarity

Associated genes (5):
- VMA2 (H(+)-transporting V1 sector ATPase subunit B): implicated, IMP PMID:30720463; ISS based on ATP6V1B2 (Hsa) PMID:30720463
- TSC10 (3-dehydrosphinganine reductase): implicated via orthology, IEA based on KDSR (Hsa)
- GTR2 (Gtr2p): implicated, IMP PMID:27267853; ISS based on RRAGC (Hsa) PMID:27267853
- VMA21 (Vma21p): implicated, IMP PMID:35287545; ISS based on VMA21 (Hsa) PMID:35287545
- BIG1 (Big1p): implicated, IMP PMID:39259764; ISS based on ATP6AP1 (Hsa) PMID:39259764

Disease: follicular lymphoma
A B-cell lymphoma that is characterized as an indolent non-Hodgkin's lymphoma and has material basis in follicle center B-cells (centrocytes and centroblasts).
Identifier: DOID:0050873
Synonyms: BCL2 apoptosis regulator; Brill Symmers disease; Follicular Large Cell Lymphoma; follicular large-cell lymphomas; Follicular Lymphomas; Follicular Mixed Cell Lymphoma
Parent terms: is a B-cell lymphoma
